GO term: chromosome, centromeric core domain
Species: Mus musculus
Database: Gene Ontology annotations
Description: The innermost portion of the centromeric region of a chromosome, encompassing the core region of a chromosome centromere and the proteins that bind to it.
Identifier: GO:0034506
Synonyms: chromosome, centromeric core region
Parent terms: is a chromosomal region; part of chromosome, centromeric region
Child terms with annotated genes: CENP-A containing chromatin (13)
Aspect: cellular component
Evidence codes: IEA electronic annotation; ISO sequence orthology

Genes annotated directly (1):
- Rcc2 (regulator of chromosome condensation 2): located in, IEA; ISO

Further genes annotated to more specific terms (13):
Cenpa H2ac11 H2ac13 H2ac15 H2ac22 H2ac23 H2ac24 H2ac4 H2ac6 H2ac7 H2ac8 H2bc21 H4c1
